protein K33-linked ubiquitination
Canis lupus familiaris, Gene Ontology annotations

A protein ubiquitination process in which a polymer of ubiquitin, formed by linkages between lysine residues at position 33 of the ubiquitin monomers, is added to a protein.

Identifier: GO:1990390
Parent terms: is a protein polyubiquitination
Aspect: biological process
Evidence codes: IEA electronic annotation

Genes annotated directly (2):
- AREL1 (apoptosis resistant E3 ubiquitin protein ligase 1): involved in, IEA
- KLHL20 (kelch like family member 20): involved in, IEA
